medium-chain fatty acid catabolic process
Sus scrofa, Gene Ontology annotations

The chemical reactions and pathways resulting in the breakdown of a medium-chain fatty acid. A medium-chain fatty acid has an aliphatic tail containing 6 to 12 carbons.

Identifier: GO:0051793
Synonyms: medium chain fatty acid catabolic process; medium chain fatty acid catabolism; medium-chain fatty acid breakdown; medium-chain fatty acid catabolism; medium-chain fatty acid degradation
Parent terms: is a fatty acid catabolic process; is a medium-chain fatty acid metabolic process
Aspect: biological process
Evidence codes: IBA biological aspect of ancestor; IEA electronic annotation

Genes annotated directly (5):
- ABHD3 (abhydrolase domain containing 3, phospholipase): involved in, IBA
- ABHD2 (abhydrolase domain containing 2, acylglycerol lipase): involved in, IBA
- GLYATL2 (glycine-N-acyltransferase like 2): involved in, IEA
- ABHD1 (abhydrolase domain containing 1): involved in, IBA
- ACADM (acyl-CoA dehydrogenase medium chain): involved in, IEA
